# gastrulation

Organism: Bos taurus
Source: Gene Ontology annotations
Aspect: biological process
Evidence codes: IEA electronic annotation; ISS sequence or structural similarity

A complex and coordinated series of cellular movements that occurs at the end of cleavage during embryonic development of most animals. The details of gastrulation vary from species to species, but usually result in the formation of the three primary germ layers, ectoderm, mesoderm and endoderm.

Genes annotated directly (4):
- LMBRD1 (LMBR1 domain containing 1): involved in, ISS
- MESP1 (mesoderm posterior bHLH transcription factor 1): involved in, IEA
- NR4A3 (nuclear receptor subfamily 4 group A member 3): involved in, IEA
- SMAD2 (SMAD family member 2): involved in, IEA

Further genes annotated to more specific terms (49):
- MMP15 (matrix metallopeptidase 15)
- COL7A1 (collagen type VII alpha 1 chain)
- FN1 (fibronectin 1)
- COL4A2 (collagen type IV alpha 2 chain)
- MMP14 (matrix metallopeptidase 14)
- PRICKLE1 (prickle planar cell polarity protein 1)
- LEO1 (LEO1 homolog, Paf1/RNA polymerase II complex component)
- SNAI1 (snail family transcriptional repressor 1)
- SOX7 (SRY-box transcription factor 7)
- COL12A1 (collagen type XII alpha 1 chain)
- SIX2 (SIX homeobox 2)
- UGDH (UDP-glucose 6-dehydrogenase)
- CTR9 (CTR9 homolog, Paf1/RNA polymerase II complex component)
- PAF1 (PAF1 homolog, Paf1/RNA polymerase II complex component)
- NODAL (nodal growth differentiation factor)
- DUSP5 (dual specificity phosphatase 5)
- ITGA5 (integrin subunit alpha 5)
- DUSP1 (dual specificity phosphatase 1)
- SCX (scleraxis bHLH transcription factor)
- AHDC1 (AT-hook DNA binding motif containing 1)
- HMGA2 (high mobility group AT-hook 2)
- INHBA (inhibin subunit beta A)
- OTX2 (orthodenticle homeobox 2)
- MESP2 (mesoderm posterior bHLH transcription factor 2)
- MIXL1 (Mix paired-like homeobox)
- ITGA4 (integrin subunit alpha 4)
- MMP9 (matrix metallopeptidase 9)
- BMP4 (bone morphogenetic protein 4)
- CRB2 (crumbs cell polarity complex component 2)
- EOMES (eomesodermin)
- DUSP4 (dual specificity phosphatase 4)
- MEGF8 (multiple EGF like domains 8)
- HOXA11 (homeobox A11)
- LAMB3 (laminin subunit beta 3)
- LAMA3 (laminin subunit alpha 3)
- MMP8 (matrix metallopeptidase 8)
- PRKACA (protein kinase cAMP-activated catalytic subunit alpha)
- MMP2 (matrix metallopeptidase 2)
- NPHP3 (nephrocystin 3)
- SOX17 (SRY-box transcription factor 17)
- DUSP2 (dual specificity phosphatase 2)
- FOXC1 (forkhead box C1)
- KDM6B (lysine demethylase 6B)
- TASOR (transcription activation suppressor)
- MSGN1 (mesogenin 1)
- ITGA8 (integrin subunit alpha 8)
- BRD3 (bromodomain containing 3)
- LAMB1 (laminin subunit beta 1)
- SETD2 (SET domain containing 2, histone lysine methyltransferase)

Identifier: GO:0007369
Parent terms: is a embryonic morphogenesis
Child terms with annotated genes: gastrulation with mouth forming second (5); formation of primary germ layer (44); cell migration involved in gastrulation (2); convergent extension involved in gastrulation (1); mesodermal to mesenchymal transition involved in gastrulation (1)
